Disease: isolated sulfite oxidase deficiency
Species: Drosophila melanogaster
Database: Alliance of Genome Resources disease annotations
Description: An inherited metabolic disorder characterized by increased sulfite in the urine with markedly decreased inorganic sulfate excretion and resulting in variable phenotypes ranging from severe early onset disease to late-onset, milder disease that has material basis in homozygous or compound heterozygous mutation in SUOX on 12q13.2.
Identifier: DOID:0111270
Synonyms: sulfite oxidase deficiency; sulfocysteinuria; SUOX-RELATED DISORDER
Parent terms: is a autosomal recessive disease; is a amino acid metabolic disorder
Evidence codes: IEA electronic annotation

Associated genes (1):
- shop (shopper): implicated, CEA (shop<C15>) PMID:38416643 | implicated via orthology, IEA based on SUOX (Hsa)
